Organism: Mus musculus
Source: Enrichr library MGI Mammalian Phenotype Level 4 2024
Set type: genes associated with a phenotype
Resource: http://www.informatics.jax.org/

Genes (31):
- Afm (afamin)
- Col1a1 (collagen, type I, alpha 1)
- Crebbp (CREB binding protein)
- Cyp26b1 (cytochrome P450, family 26, subfamily b, polypeptide 1)
- Fbxw4 (F-box and WD-40 domain protein 4)
- Fgfr1 (fibroblast growth factor receptor 1)
- Fmn1 (formin 1)
- Frem2 (Fras1 related extracellular matrix protein 2)
- Gas1 (growth arrest specific 1)
- Grem1 (gremlin 1, DAN family BMP antagonist)
- Hhat (hedgehog acyltransferase)
- Hoxa13 (homeobox A13)
- Hoxd12 (homeobox D12)
- Lmbr1 (limb region 1)
- Lrp4 (low density lipoprotein receptor-related protein 4)
- Lrp6 (low density lipoprotein receptor-related protein 6)
- MORC2
- Nubp1 (nucleotide binding protein 1)
- Nubp2 (nucleotide binding protein 2)
- Porcn (porcupine O-acyltransferase)
- Psph (phosphoserine phosphatase)
- Rfng (RFNG O-fucosylpeptide 3-beta-N-acetylglucosaminyltransferase)
- Rpl10a (ribosomal protein L10A)
- Rpl38 (ribosomal protein L38)
- Sall1 (spalt like transcription factor 1)
- Shh (sonic hedgehog signaling molecule)
- Sp6 (trans-acting transcription factor 6)
- Tbx3 (T-box 3)
- Usp12 (ubiquitin specific peptidase 12)
- Wnt7a (WNT family member 7A)
- Zbtb16 (zinc finger and BTB domain containing 16)

Gene list: Oligodactyly MP:0000565
